Organism: Canis lupus familiaris
Source: Gene Ontology annotations
Aspect: biological process
Evidence codes: IEA electronic annotation

Genes annotated directly: involved in, IEA (6):
AXL, KAT7, PBX1, PTPRC, SLAMF1, TOX

GO term: natural killer cell differentiation
The process in which a relatively unspecialized cell acquires the specialized features of a natural killer cell.
Identifier: GO:0001779
Synonyms: NK cell differentiation
Parent terms: is a lymphocyte differentiation; is a natural killer cell activation
